dicarboxylic acid transport
Homo sapiens, miEAA, miRPathDB GO Biological process mature

microRNAs (1):
hsa-miR-9-3p
